# meiotic spindle assembly defective

Organism: Caenorhabditis elegans
Source: WormBase phenotype annotations

Early embryos exhibit defects in the aggregation, arrangement and bonding together of a set of components to form the meiotic spindle, the array of microtubules and associated molecules that serves to move duplicated and/or homologous chromosomes apart.

Genes whose perturbation gives this phenotype (5):
- aspm-1 (Calponin-homology (CH) domain-containing protein): (RNAi) WBPaper00032910
- dhc-1 (Dynein heavy chain, cytoplasmic): (RNAi) WBPaper00025176
- let-92 (Serine/threonine-protein phosphatase 2A catalytic subunit): (RNAi) WBPaper00060803
- mei-2 (Meiotic spindle formation protein 2): (allele) WBPaper00004129
- paa-1 (putative serine/threonine-protein phosphatase PP2A regulatory subunit): (RNAi) WBPaper00060803

Identifier: WBPhenotype:0001873
Parent terms: is a meiotic spindle defective
